Gene set: tlr10
Organism: Homo sapiens
Source: Harmonizome dataset GeneRIF Biological Term Annotations
Set type: biological term
Association: gene-biological term associations from literature-supported statements describing functions of genes
Measurement: association by literature curation
toll-like receptor 10. The protein encoded by this gene is a member of the Toll-like receptor (TLR) family which plays a fundamental role in pathogen recognition and activation of innate immunity. TLRs are highly conserved from Drosophila to humans and share structural and functional similarities. They recognize pathogen-associated molecular patterns (PAMPs) that are expressed on infectious agents, and mediate the production of cytokines necessary for the development of effective immunity. The various TLRs exhibit different patterns of expression. This gene is most highly expressed in lymphoid tissues such as spleen, lymph node, thymus, and tonsil. Multiple alternatively spliced transcript variants which encode different protein isoforms have been found for this gene. [provided by RefSeq, Aug 2010] (NCBI Entrez Gene Database, 81793)

Genes (13):
TLR2 IL4 TLR10 HAMP NOD2 TLR6 TLR5 TLR9 TLR1 TLR4 TLR3 IL13 TLR8
